GO term: replication fork reversal
Species: Homo sapiens
Database: Gene Ontology annotations
Description: Replication fork processing that involves the unwinding of blocked forks to form four-stranded structures resembling Holliday junctions, which are subsequently resolved.
Identifier: GO:0071932
Parent terms: is a replication fork processing
Aspect: biological process
Evidence codes: IBA biological aspect of ancestor; IDA direct assay

Genes annotated directly (5):
- DNA2 (DNA replication helicase/nuclease 2): involved in, IBA
- HLTF (helicase like transcription factor): involved in, IDA PMID:19948885; IDA PMID:21795603; IDA PMID:26051180
- CARM1 (coactivator associated arginine methyltransferase 1): involved in, IDA PMID:33412112
- ZRANB3 (zinc finger RANBP2-type containing 3): involved in, IDA PMID:22704558; IBA
- PARP1 (poly(ADP-ribose) polymerase 1): involved in, IDA PMID:33412112
